GO term: microtubule sliding
Species: Schizosaccharomyces pombe
Database: Gene Ontology annotations
Description: The movement of one microtubule along another microtubule.
Identifier: GO:0051012
Synonyms: microtubule translocation
Parent terms: is a microtubule-based movement
Child terms with annotated genes: minus-end directed microtubule sliding (1); plus-end directed microtubule sliding (1)
Aspect: biological process
Evidence codes: IMP mutant phenotype

Genes annotated directly (1):
- klp2 (kinesin-14 family minus-end directed microtubule motor Klp2): involved in, IMP PMID:16002618
